SREBP-SCAP complex retention in endoplasmic reticulum (GO:0036316)
Rattus norvegicus, miEAA, GO Annotations indirect mature

microRNAs (3):
rno-miR-29a-3p, rno-miR-29b-3p, rno-miR-29c-3p
